Organism: Homo sapiens
Source: DSigDB
Evidence: text mining of abstracts

Genes named with it (9):
- IL13 (interleukin 13): PMID 21334032, 22016586, 24255809, 23956961, 24727639, 23676494
- MPO (myeloperoxidase): PMID 22705369, 19944669, 23811111, 20666389, 23611338, 22425780
- SERPINA1 (serpin family A member 1): PMID 24613990, 23639307, 22732554, 21183608, 24465030
- IL6 (interleukin 6): PMID 23156840, 23168489, 20056584, 20056584, 20833756, 20833756
- ISYNA1 (inositol-3-phosphate synthase 1): PMID 22055874, 22055874, 21903077, 21903077, 21440655, 21440655
- TLR2 (toll like receptor 2): PMID 24602767, 23639307, 20685742, 20685742, 22237295
- VCAM1 (vascular cell adhesion molecule 1): PMID 22331494, 22331494, 23232970, 22237295, 22237295
- TNF (tumor necrosis factor): PMID 20064079, 24045117, 23639307, 22803159, 22852485, 24243740
- CFB (complement factor B): PMID 24004244, 20183983, 24463032, 22007695, 21305885, 24941256

Compound: Nitrogen peroxide
